Organism: Homo sapiens
Source: Gene Ontology annotations
Aspect: molecular function
Evidence codes: IDA direct assay; IEA electronic annotation; TAS traceable author statement

Genes annotated directly (9):
- YTHDC2 (YTH N6-methyladenosine RNA binding protein C2): enables, IDA PMID:21559518
- DDX11 (DEAD/H-box helicase 11): enables, IDA PMID:27477908
- DHX15 (DEAH-box helicase 15): enables, TAS
- IGHMBP2 (immunoglobulin mu DNA binding protein 2): enables, IDA PMID:19158098
- DDX39B (DExD-box helicase 39B): enables, IDA PMID:17562711
- DHX38 (DEAH-box helicase 38): enables, IEA
- DHX16 (DEAH-box helicase 16): enables, IEA
- DDX17 (DEAD-box helicase 17): enables, TAS PMID:8871553
- DHX8 (DEAH-box helicase 8): enables, TAS; IEA

Further genes annotated to more specific terms (69):
DDX1, RIGI, G3BP1, DDX43, DDX51, HELZ, DDX25, FANCM, DDX10, DDX19A, DDX59, IFIH1, SUPV3L1, DDX50, DHX32, MTREX, DDX3X, DDX21, DHX34, PIF1, DDX39A, DDX3Y, DDX27, DHX33, EIF4A3,
SKIC2, DHX9, DHX37, DHX35, DDX5, DDX55, DHX36, DDX6, UPF1, DDX60L, DHX29, DDX23, DHX58, DDX24, DDX52, SNRNP200, DDX20, DDX28, DDX18, DDX46, TDRD12, DDX42, DDX4, DDX31, EIF4A1,
TDRD9, DDX56, DHX40, DHX57, DHX30, DDX19B, DDX54, DDX41, DDX53, RAD54L2, DDX49, MOV10L1, DDX47, MOV10, HELZ2, SETX, EIF4A2, AQR, DDX60

GO term: ATP-dependent activity, acting on RNA
Catalysis of the reaction: ATP + H2O = ADP + phosphate; this reaction requires the presence of RNA, and it drives another reaction.
Identifier: GO:0008186
Synonyms: ATPase activity, acting on RNA; ATPase, acting on RNA; RNA-dependent adenosinetriphosphatase activity; RNA-dependent ATPase activity
Parent terms: is a ATP-dependent activity
Child terms with annotated genes: RNA helicase activity (74); DNA/RNA helicase activity (7)
